Organism: Bos taurus
Source: Gene Ontology annotations
Aspect: molecular function
Evidence codes: IBA biological aspect of ancestor

Genes annotated directly (1):
- TAC1 (tachykinin precursor 1): enables, IBA

GO term: substance P receptor binding
Binding to a substance P receptor.
Identifier: GO:0031835
Synonyms: neurokinin-1 receptor binding
Parent terms: is a neurokinin receptor binding
